Welander Distal Myopathy, Swedish Type
Rattus norvegicus, Rat Genome Database disease ontology annotations

Identifier: DOID:9008982
Synonyms: Distal myopathy, Swedish; Distal myopathy, Swedish type; MUSCULAR DYSTROPHY, DISTAL, LATE-ONSET, AUTOSOMAL DOMINANT; WDM; WELANDER DISTAL MYOPATHY
Parent terms: is a distal myopathy
Evidence codes: ISO sequence orthology

Genes annotated directly (1):
- Tia1 (TIA1 cytotoxic granule-associated RNA binding protein): ISO from CTD; ISO from OMIM; ISO from ClinVar PMID:16199547
